microRNA set: ciliary membrane
Species: Homo sapiens
Database: miEAA, miRPathDB GO Cellular component mature

microRNAs (3):
- hsa-miR-127-5p
- hsa-miR-7110-3p
- hsa-miR-574-5p
